GOBP_CARDIOLIPIN_METABOLIC_PROCESS
Homo sapiens, MSigDB 2026.2.Hs, GO biological process

cardiolipin metabolic process

Exact source: GO:0032048

Members (13):
- CRLS1 (cardiolipin synthase 1)
- DNAJC19 (DnaJ heat shock protein family (Hsp40) member C19)
- GRPEL2 (GrpE like 2, mitochondrial)
- HADHA (hydroxyacyl-CoA dehydrogenase trifunctional multienzyme complex subunit alpha)
- LCLAT1 (lysocardiolipin acyltransferase 1)
- PGS1 (phosphatidylglycerophosphate synthase 1)
- PHB2 (prohibitin 2)
- PLA2G6 (phospholipase A2 group VI)
- PNPLA8 (patatin like domain 8, phospholipase A2)
- PTPMT1 (protein tyrosine phosphatase mitochondrial 1)
- SPATA18 (spermatogenesis associated 18)
- TAFAZZIN (tafazzin, phospholipid-lysophospholipid transacylase)
- TAMM41 (TAM41 mitochondrial translocator assembly and maintenance homolog)
